Organism: Homo sapiens
Source: DGIdb

Targets (16):
- CYP3A5 (cytochrome P450 family 3 subfamily A member 5): PharmGKB
- TG (thyroglobulin): NCI
- IL2RA (interleukin 2 receptor subunit alpha): NCI
- RARA (retinoic acid receptor alpha): agonist; ChEMBL, TEND, TdgClinicalTrial
- RAB40B (RAB40B, member RAS oncogene family): TTD
- CA3 (carbonic anhydrase 3): NCI
- VDR (vitamin D receptor): DTC
- STAT2 (signal transducer and activator of transcription 2): NCI
- TGM2 (transglutaminase 2): NCI
- RARB (retinoic acid receptor beta): agonist; ChEMBL
- TGFB1 (transforming growth factor beta 1): NCI
- LPL (lipoprotein lipase): NCI
- RARG (retinoic acid receptor gamma): agonist; ChEMBL
- THRB (thyroid hormone receptor beta): DTC
- BCL2 (BCL2 apoptosis regulator): NCI
- AR (androgen receptor): DTC

Compound: ISOTRETINOIN
